MAPK12 (mitogen-activated protein kinase 12)
Homo sapiens, KEA3, Cheng.KSIN library

Content: kinase-substrate interactions compiled by Cheng and colleagues

Substrates (8):
ASAP3, MTA1, HLCS, HTRA2, SNTA1, CCND3, PRKACA, MAPT
